microRNA set: A230072C01Rik
Species: Mus musculus
Database: miEAA, NPInter mature

microRNAs (56):
mmu-miR-1192, mmu-miR-1193-3p, mmu-miR-1197-3p, mmu-miR-139-5p, mmu-miR-144-3p, mmu-miR-151-3p, mmu-miR-153-3p, mmu-miR-186-5p, mmu-miR-196a-5p, mmu-miR-196b-5p, mmu-miR-199a-5p, mmu-miR-199b-5p, mmu-miR-202-5p, mmu-miR-206-3p, mmu-miR-216b-5p, mmu-miR-28a-5p, mmu-miR-295-3p, mmu-miR-302c-3p, mmu-miR-30a-5p, mmu-miR-30b-5p, mmu-miR-30c-5p, mmu-miR-30d-5p, mmu-miR-30e-5p, mmu-miR-326-3p, mmu-miR-330-5p,
mmu-miR-335-5p, mmu-miR-340-5p, mmu-miR-344d-3p, mmu-miR-3473a, mmu-miR-34b-5p, mmu-miR-365-3p, mmu-miR-379-5p, mmu-miR-381-3p, mmu-miR-384-3p, mmu-miR-410-3p, mmu-miR-411-3p, mmu-miR-448-3p, mmu-miR-449a-5p, mmu-miR-449b, mmu-miR-491-5p, mmu-miR-493-3p, mmu-miR-495-3p, mmu-miR-532-5p, mmu-miR-539-3p, mmu-miR-542-3p, mmu-miR-615-3p, mmu-miR-6339, mmu-miR-6382, mmu-miR-6386, mmu-miR-665-3p,
mmu-miR-7003-5p, mmu-miR-708-5p, mmu-miR-758-3p, mmu-miR-7a-5p, mmu-miR-7b-5p, mmu-miR-802-5p
